microRNA set: Toll-like receptor 2 binding (GO:0035663)
Species: Homo sapiens
Database: miEAA, GO Annotations indirect mature

microRNAs (95):
- hsa-miR-1228-3p
- hsa-miR-1245a
- hsa-miR-125a-3p
- hsa-miR-1285-3p
- hsa-miR-1304-3p
- hsa-miR-130a-5p
- hsa-miR-145-5p
- hsa-miR-150-5p
- hsa-miR-1915-3p
- hsa-miR-196a-3p
- hsa-miR-1976
- hsa-miR-203b-3p
- hsa-miR-23a-3p
- hsa-miR-23b-3p
- hsa-miR-23c
- hsa-miR-25-3p
- hsa-miR-2681-5p
- hsa-miR-26b-5p
- hsa-miR-3155a
- hsa-miR-3155b
- hsa-miR-3157-5p
- hsa-miR-3185
- hsa-miR-3187-3p
- hsa-miR-3187-5p
- hsa-miR-3199
- hsa-miR-32-5p
- hsa-miR-335-5p
- hsa-miR-3611
- hsa-miR-363-3p
- hsa-miR-365a-5p
- hsa-miR-365b-5p
- hsa-miR-3663-5p
- hsa-miR-367-3p
- hsa-miR-378a-5p
- hsa-miR-3934-5p
- hsa-miR-4279
- hsa-miR-4325
- hsa-miR-4435
- hsa-miR-4438
- hsa-miR-4635
- hsa-miR-4680-5p
- hsa-miR-4701-5p
- hsa-miR-4722-3p
- hsa-miR-4726-3p
- hsa-miR-4755-3p
- hsa-miR-4772-3p
- hsa-miR-484
- hsa-miR-5001-3p
- hsa-miR-501-5p
- hsa-miR-508-5p
- hsa-miR-5189-5p
- hsa-miR-548s
- hsa-miR-5571-5p
- hsa-miR-5586-3p
- hsa-miR-562
- hsa-miR-5697
- hsa-miR-588
- hsa-miR-612
- hsa-miR-6131
- hsa-miR-640
- hsa-miR-6512-3p
- hsa-miR-6513-3p
- hsa-miR-661
- hsa-miR-6720-5p
- hsa-miR-6727-3p
- hsa-miR-6736-3p
- hsa-miR-6747-3p
- hsa-miR-6764-5p
- hsa-miR-6778-3p
- hsa-miR-6787-3p
- hsa-miR-6790-3p
- hsa-miR-6791-3p
- hsa-miR-6814-5p
- hsa-miR-6821-3p
- hsa-miR-6829-3p
- hsa-miR-6836-3p
- hsa-miR-6840-3p
- hsa-miR-6843-3p
- hsa-miR-6848-3p
- hsa-miR-6849-3p
- hsa-miR-6860
- hsa-miR-6890-3p
- hsa-miR-7151-3p
- hsa-miR-7153-3p
- hsa-miR-7158-3p
- hsa-miR-764
- hsa-miR-766-3p
- hsa-miR-7703
- hsa-miR-8052
- hsa-miR-8079
- hsa-miR-8086
- hsa-miR-92a-3p
- hsa-miR-92b-3p
- hsa-miR-939-3p
- hsa-miR-95-5p
